Organism: Homo sapiens
Source: ChEA3 tissue library, cervix
Content: genes co-expressed with the factor in samples of this tissue

Co-expressed genes (300):
RSPO4, LAMC2, RPS26P4, FLRT3, GPAT2, RAB38, GABRA5, STEAP1B, EMB, PPP1R14C, COL22A1, CDHR1, QRFPR, KDF1, DCBLD2, AC087762.1, ARB2BP, CDH3, ZNF732, S100A14, PTBP3, GALNT3, BNC1, ADGRF4, INPP4B,
HMGA2, APCDD1L, ZBED2, ARL4C, ELAVL2, ALDH1A3, CTSV, FGFBP1, MYH16, BEX1, RPL7AP28, ASIC2, CDC50B, ESX1, PNLIPRP3, MATN3, KCNQ5, KRT19P1, GYG1P1, FLRT2, RIPPLY2, RP11-402P6.12, MYO1B, SLITRK6, LAMA3,
OR2W3, ANKRD20A10P, C14orf39, RPSAP52, CTSC, XDH, BCRP4, MRPL30P1, ITGA6, SDR42E1, STEAP1, EFNB2, TBX18, NRCAM, TGFA, ITGB6, HSPE1P3, EVA1A, HMGA1P1, AD000091.3, BNIP3P17, B3GNT5, C1orf116, SERPINB7, OVOL2,
RP11-478C6.6, CGB8, ALCAM, LRRC8C, MRGPRX3, VSTM2L, LHX1, COL17A1, TRNP1, MOB3B, PTHLH, S100A2, CPNE4, FGF5, GPR87, F3, PPIAP9, GJB2, GYG1P3, HMGN2P31, FAM3C2P, NKX1-2, ARSI, SLFN13, FBXL21P,
MMP1, BEX2, CYP24A1, HTR7, NETO1, WIF1, RP11-420K14.3, GINS1, STK24P1, NKX2-4, LPAR3, ZNF878, SERPINB5, ZNF542P, PCNPP3, CDS1, LL0XNC01-221F2.2, SORCS3, PTPRZ1, MTSS1, MAJIN, CST6, ACTBL2, PSPC1P2, RGS20,
ACTG1P11, ACTG1P2, RBM46, AFAP1L2, RP11-83M16.3, AC079776.4, TP63, PSMC1P9, BMS1P15, ARHGAP29, SPCS3, GPR180, SH2D5, TMEM125, THBS1, PRNP, BNIP3P4, CTC-454I21.3, SUPT16HP1, ZNF560, GS1-44D20.1, FDX1P1, BMAL2, TFPI2, ITCH,
HNRNPA1P26, P2RY2, CDC42, ANXA2, HTR1B, GSTCD, OSTF1P1, PCDHAC1, CDK15, TSPAN1, RMI1, AJAP1, GSTP1, NPBWR1, GOLT1A, PRR18, PHYHIPL, RPL36AP15, OCIAD2, CYGB, CNTN1, PLPPR5, MBOAT2, LHX6, TSPAN16,
YWHAZ, PTPN1, EPCAM, SEC14L2, IGKV1OR-2, FERMT1, SLC2A9, CAMK2N1, CRYBG1, CGB7, ZNF518B, AC008268.2, EEF1A1P27, DUX4L34, SERPINB2, RP11-1070B7.2, EMP1, GPR19, INSYN2B, EEF1A1P1, EDARADD, PPP4R4, ANXA8, C18orf54, CAV2,
NAA20, RP11-478C6.5, MAP3K9, NET1, HNRNPA1P8, RPL41P2, BMS1P13, HCG4, ARMC10P1, EPHB2, BLCAP, ARF6, TNFRSF6B, IRF6, RP11-295P22.2, GALNT14, TUBAL3, TMA16P1, RP11-85G20.2, BTBD7, FHOD3, GCNT1, PAK2, CAV1, ANXA3,
NIPAL1, KHSRPP1, HSF2BP, DCK, AC005336.4, CLDN7, ARRDC4, HSD17B3, NHLRC1, NAA50, FAM3C, AC008522.1, FST, LDHAP5, SELENOT, IGF2BP2, PFN2, C7orf57, SERPINA5, CTSE, CYCSP39, TJP2, IGFBPL1, VAPB, ANXA2P1,
RP11-665C16.9, CNTNAP3B, STK24, TMCC3, ANXA1, DSG2, CYP26C1, HNRNPA1P33, XIRP2, MAGEE1, LNX2, KRTAP2-3, SOX9, VEGFC, CDH1, PTPN20CP, AC004556.1, SPRR4, F11R, RP11-82H13.2, AREG, KRT6A, SSR3, ADAM19, SOX15,
RP11-196I18.3, SLC26A2, CNTNAP3P2, WNT7A, FOXD1, ARHGEF35, KLF7, TEX30, SQOR, IFNLR1, ETS1, CD2AP, RAP1GDS1, GCK, CAP1, CALM2P4, JAG1, ACTR3, UAP1, ARL6, CYP2J2, PLXNA2, EIF2S1, FKBP5, CXorf49

Transcription factor: CTCFL (CCCTC-binding factor like)
